repression
Homo sapiens, Harmonizome dataset GeneRIF Biological Term Annotations

Set type: biological term
Association: gene-biological term associations from literature-supported statements describing functions of genes
Measurement: association by literature curation

Genes (961):
AATF, ABCA1, ABCB1, ABCB11, ABCG2, ABL1, ACP5, ACSL3, ACVR1, ADAM10, ADAR, ADK, ADM, ADRA1D, AFP, AGO2, AGR2, AHR, AHRR, AICDA, AKT1, ALAS1, ANKRD11, ANP32A, APEX1,
APLN, APOBEC3F, APOBEC3G, APP, AR, ARID3A, ARNT, ARRB1, ARX, ASF1A, ATF2, ATF3, ATF4, ATM, ATR, ATRX, ATXN1, AURKA, BACH1, BACH2, BAG3, BAG4, BARD1, BASP1, BATF2,
BATF3, BAX, BAZ1A, BCL11A, BCL11B, BCL2, BCL2L1, BCL2L11, BCL6, BHLHE40, BHLHE41, BID, BIN1, BIRC5, BMAL1, BMF, BMI1, BMP4, BMP6, BNIP3, BRAF, BRCA1, BRCA2, BRD4, BRD7,
BRMS1, BTG2, BUB1B, CACNA1G, CADM1, CAMK4, CAMP, CARHSP1, CASP3, CBFA2T2, CBFA2T3, CBFB, CBX2, CBX3, CBX4, CC2D1A, CCDC6, CCL2, CCN2, CCN6, CCNB1, CCND1, CCND2, CCND3, CCNE1,
CCNT1, CD24, CDC25A, CDC25B, CDC42, CDC6, CDC73, CDH1, CDK1, CDK19, CDK2, CDK4, CDK6, CDK8, CDKN1A, CDKN1B, CDKN1C, CDKN2A, CDKN2B, CDKN2B-AS1, CDX2, CEACAM1, CEBPA, CEBPB, CELA2A,
CFTR, CHD3, CHD4, CHD5, CHD6, CHEK1, CHEK2, CHI3L1, CIITA, CIP2A, CLDN4, CLOCK, CLU, CNOT2, CNR1, COL1A1, COL1A2, COL2A1, CPEB1, CRABP2, CREB1, CREBZF, CREM, CRH, CRTC2,
CRY1, CRY2, CRYAA, CSNK2A1, CTBP1, CTBP2, CTLA4, CTNNB1, CTNND1, CUL3, CUL4A, CUL4B, CUX1, CXCL10, CXCL12, CXCL8, CYP17A1, CYP24A1, CYP27B1, CYP3A4, CYP7A1, DACH1, DACT3, DAG1, DAPK1,
DAXX, DDB1, DDIT3, DDX6, DEK, DELEC1, DHFR, DICER1, DIS3L2, DLEC1, DND1, DNMT1, DNMT3A, DNMT3B, DOT1L, DR1, DSC2, DUSP1, DUT, DUX4L1, DYRK1A, DZIP3, E2F1, E2F4, E4F1,
EAF2, EBNA1BP2, EDN1, EDNRB, EEF1A1, EEF1D, EEF2, EGFR, EGLN2, EGR1, EHMT2, EID1, EIF2A, EIF2S1, EIF4A2, EIF4G2, ELANE, ELAVL1, ELF1, ELK1, ELK3, ELP1, ENO1, ENPP1, EP300,
EPCAM, ERBB3, ERCC2, ERF, ERG, ERN2, ERVK-6, ESCO2, ESM1, ESR1, ESR2, ESRP1, ETV3, EWSR1, EZH2, FABP1, FADD, FAM177A1, FAS, FASLG, FASN, FBXO5, FBXW7, FERMT2, FGF19,
FGF7, FGF8, FGFR3, FGFR4, FHL3, FKBP1A, FKBP4, FLI1, FLT3, FMR1, FNDC3B, FOS, FOXA1, FOXA2, FOXC1, FOXC2, FOXD3, FOXM1, FOXO1, FOXO3, FOXP1, FOXP2, FOXP3, FUBP1, FUS,
FZD1, G0S2, G6PC1, GADD45A, GADD45G, GATA1, GATA2, GATA3, GDF15, GFI1, GH1, GH2, GLI2, GNAS, GNMT, GNRH1, GNRHR, GPN1, GRB2, GRHL1, GRHL2, GRIN1, GRN, GSK3B, GSTM1,
GSTM5, GSTP1, GTF2H4, H1-2, H2BC21, H3-4, HAMP, HBE1, HBG2, HBP1, HDAC1, HDAC2, HDAC3, HDAC4, HDAC5, HDAC7, HDAC9, HELLS, HES1, HES6, HESX1, HEYL, HFE, HGF, HHEX,
HIC1, HIF1A, HIF1AN, HINFP, HIPK2, HIVEP3, HLA-G, HLCS, HMG20B, HMGA1, HMGA2, HMGB1, HMGCS2, HMMR, HMOX1, HNF1A, HNF4A, HNRNPA1, HOPX, HOTAIR, HOXA10, HOXB8, HOXC6, HPX, HRAS,
HSD11B2, HSF1, HSPA5, HSPB1, HSPG2, HTR1A, HTT, IBSP, ID3, IDH1, IDH2, IER3, IER5, IFNB1, IFNG, IFNGR2, IFNK, IGF1, IGF1R, IGF2BP1, IGFBP3, IHG1, IKBKB, IKBKG, IL10,
IL12A, IL17A, IL1B, IL2RA, IL4, IL5, IL6, IMPDH1, INSM1, INSR, INTS6P1, IRF1, IRF2BP2, IRF3, IRF7, IRS2, ISCU, ITGA6, ITGB1, IVL, JAK1, JDP2, JUN, JUNB, JUP,
KAT2B, KAT5, KAT8, KCNH3, KCNMA1, KCNQ1, KDM1A, KDM2A, KDM5A, KDM5B, KDM5C, KDR, KEAP1, KIF1B, KIF2C, KISS1, KL, KLF11, KLF2, KLF3, KLF4, KLF6, KLF9, KLK3, KMT2A,
KMT5C, KRAS, KRT13, KRT18, LARGE1, LCT, LDLR, LEF1, LEP, LGALS3, LIN28A, LIN28B, LMNB1, LMO1, LOX, MAD1L1, MAGEA3, MAGEC2, MAL, MAP1A, MAP2K3, MAP3K1, MAP3K8, MAPK1, MAPK14,
MAPK3, MAPK8, MAPRE3, MBD1, MBD2, MBD3, MC2R, MCL1, MCRS1, MDM2, MECOM, MECP2, MED12, MED13, MED13L, MED18, MEF2A, MEN1, MET, MIA2, MIR100, MIR101-1, MIR10A, MIR124-1, MIR124-2,
MIR124-3, MIR125A, MIR125B1, MIR126, MIR129-2, MIR130A, MIR140, MIR142, MIR143, MIR144, MIR145, MIR155, MIR15A, MIR15B, MIR16-1, MIR17, MIR17HG, MIR182, MIR183, MIR192, MIR193A, MIR196A1, MIR196A2, MIR196B, MIR197,
MIR198, MIR199A1, MIR199A2, MIR200A, MIR200B, MIR200C, MIR204, MIR20A, MIR21, MIR210, MIR22, MIR23A, MIR23B, MIR26A1, MIR28, MIR302A, MIR30A, MIR30C1, MIR30C2, MIR31, MIR33A, MIR33B, MIR34A, MIR370, MIR375,
MIR376C, MIR378A, MIR424, MIR425, MIR449A, MIR485, MIR486-1, MIR503, MIR520C, MIR525, MIR758, MIR9-3, MIR96, MIR99A, MIR99B, MIRLET7A1, MIRLET7A3, MIRLET7E, MITF, MLH1, MLLT3, MLLT6, MLST8, MLXIPL, MME,
MMP1, MMP13, MMP2, MMP9, MORC2, MORC3, MOV10, MPG, MSH2, MSH6, MST1, MTA1, MTDH, MTHFD1L, MTOR, MTTP, MUC5AC, MXI1, MYB, MYC, MYCBP, MYCN, MYD88, MYH11, MYH9,
MYOCD, MZF1, N4BP2L2, NAA10, NCF1C, NCOA2, NCOA3, NCOR1, NCOR2, NEDD4, NEUROD1, NF2, NFATC2, NFE2L2, NFIC, NFKB1, NFKB2, NFYA, NFYB, NGFR, NKRF, NKX2-1, NKX2-2, NKX6-1, NODAL,
NOLC1, NOS2, NOS3, NOTCH1, NPM1, NR0B2, NR1D1, NR1H2, NR1H3, NR1H4, NR1I2, NR2E1, NR2F1, NR2F2, NR2F6, NR3C1, NR5A1, NRIP1, NRP2, NSD2, NSMF, NTRK1, NUCLEOLIN, OCLN, PABPC1,
PADI4, PAK4, PARP1, PARP3, PAX5, PCAT1, PCDH8, PCLAF, PCNA, PDCD2, PDCD4, PDGFB, PDGFD, PDLIM2, PDX1, PEA15, PER1, PER2, PER3, PFKFB3, PGR, PHB1, PHB2, PHEX, PHF1,
PHF21A, PHGDH, PIAS1, PICK1, PKD1, PKP3, PLA2R1, PLAG1, PLAU, PLCD1, PLCE1, PLCG1, PLK1, PLK4, PLSCR1, PMAIP1, PMEPA1, PML, PNN, POMGNT1, POU2F1, POU5F1, PPARA, PPARD, PPARG,
PPIE, PRC1, PRDM1, PRKCA, PRKCD, PRKD1, PRKDC, PRKRA, PRLHR, PRMT5, PRMT6, PROM1, PRSS8, PSEN1, PTBP1, PTEN, PTGES, PTGS2, PTH, PTHLH, PTN, PTPN2, PTPN23, PTPN6, PTPRC,
PTTG1IP, PURA, PYCARD, PZP2P, QKI, RAC1, RACK1, RAF1, RANBP2, RAP1GAP, RARA, RASGRP2, RASSF1, RB1, RBBP8, RBL1, RBL2, RBP1, RBPJ, RBX1, RCOR1, RELA, RELB, REN, REST,
RFC2, RFX1, RFX3, RFX5, RGS2, RHOA, RHOB, RHOH, RICTOR, RIGI, RNF111, RNF2, RNU1-1, RPA1, RPL26, RPRM, RPS6KB1, RPTOR, RREB1, RRM2, RUNX1, RUNX1T1, RUNX2, RUNX3, S1PR1,
SAFB, SAFB2, SALL1, SALL4, SAP30L, SATB1, SCD, SCNN1A, SDC2, SEMA3F, SENP1, SENP2, SEPTIN7, SERPINB2, SERPINB5, SERPINE1, SET, SETD6, SETDB1, SFMBT1, SFRP1, SFTPB, SGCE, SHC1, SIM2,
SIN3A, SIN3B, SIRT1, SIRT2, SIRT4, SIRT7, SIX1, SKI, SLC16A1, SLC1A5, SLC25A5, SLC29A1, SLC29A2, SLC9A1, SLPI, SMAD1, SMAD2, SMAD3, SMAD4, SMAD7, SMARCA4, SMARCB1, SMN1, SNAI1, SNAI2,
SNX6, SOD1, SOD2, SOD3, SOX17, SOX18, SOX2, SOX4, SOX9, SP1, SP100, SP2, SP3, SPEN, SPI1, SPIB, SPN, SPOP, SPRY2, SRC, SREBF1, SREBF2, SRSF1, SRSF10, SRSF3,
SSTR3, STAT1, STAT2, STAT3, STAT6, STK11, STMN1, SUB1, SUFU, SUMO1, SUMO2, SUMO3, SUPT5H, SUPT7L, SUV39H1, SUZ12, SYMPK, TAC1, TAF9B, TAL1, TANK, TARDBP, TBL1X, TBL1XR1, TBPL1,
TBX2, TBX22, TBX3, TBXA2R, TCF20, TCF21, TCF3, TCF7, TCL1A, TDRD3, TENT2, TERC, TERF2, TERT, TFAP2A, TFAP2C, TFCP2, TFF1, TFPI2, TGFA, TGFB1, TGFB1I1, TGFB2, TGFBR1, TGFBR2,
THBD, THBS1, THRA, THRB, TIAL1, TIMP2, TIMP3, TLE1, TNF, TNFRSF11B, TNFRSF8, TNFSF11, TNRC6A, TNRC6C, TOLLIP, TP53, TP63, TP73, TPPP, TPT1, TRAF7, TRIB3, TRIM27, TRIM28, TRIM33,
TRIM71, TRPS1, TSHB, TTLL5, TUSC2, TUSC7, TWIST1, TXN, TXNIP, UBE2E1, UBE2I, UBE3A, UCP2, UHRF1, UTP3, UXT, VDR, VEGFA, VEGFB, VEGFC, VHL, VIM, VWF, WNT5A, WT1,
WWOX, XBP1, XDH, YAP1, YBX1, YBX3, YWHAE, YWHAQ, YY1, YY2, ZBP1, ZBTB16, ZBTB17, ZBTB2, ZBTB32, ZBTB33, ZBTB7A, ZEB1, ZEB2, ZFP36, ZFPM2, ZGPAT, ZHX1, ZHX2, ZMYND11,
ZNF10, ZNF197, ZNF217, ZNF266, ZNF274, ZNF346, ZNF350, ZNF382, ZNF425, ZNF703, ZNF76
